# GO0043491 protein kinase b signaling cascade

Organism: Rattus norvegicus
Source: miEAA, miRWalk GO mature

microRNAs (4):
rno-miR-144-3p, rno-miR-494-3p, rno-miR-21-5p, rno-miR-132-3p
